Organism: Homo sapiens
Source: ChEA3 tissue library, lymphatic
Content: genes co-expressed with the factor in samples of this tissue

Co-expressed genes (300):
RP11-69H7.2 YTHDF3 RP11-104G3.2 SEPTIN14P19 RP11-403I13.4 PRSS51 CR848007.2 RP11-403I13.9 AC025263.3 OR2A1 BP-2171C21.2 FTCDNL1 UBXN8 CYP4F25P RP11-55J15.2 TP53TG3D NAA60 XXBAC-BPG181B23.6 SEC22B RP11-23J9.7 TSTD3P INSL6 AC000095.12 RP11-266K4.1 H3P4
RP11-213G2.1 RP11-50E11.2 XXBAC-BPG32J3.20 RP11-755J8.1 CCDC196 BMS1P21 PKD1L3 RPL23AP34 HAPSTR1 MGAT2 RP1-152L7.5 RP11-458D21.5 PPP1R2P1 KIAA0040 TMEM191B LINC00674 ADRB3 PDPK2P AC007272.3 OR5BK1P PFN1P6 RP11-74M13.5 RP13-210D15.9 RP4-758J24.4 SYNJ2BP-COX16
FAM91A1 RP11-236F9.2 ULK4P2 RFPL1 SLC30A5 RP11-23J9.6 RP11-211N8.3 RP1-172H20.4 AC004381.8 ZCCHC18 RP11-250H24.2 ST3GAL1P1 RP11-244E17.1 AC027682.1 RP5-1059H15.1 RP11-553K23.2 ACSM4 RP11-307N16.6 RBBP4P2 AC016582.2 SCAMP1 PFN1P3 RPL23AP87 KCTD11 RP11-756A22.7
ADAM20P1 RTL1 DEFB109A OR2A9P NKX6-2 CTD-2285G11.1 OR4N2 CCPG1 SULT1A2 AC144568.4 RP11-353N4.5 ZNRF2P2 MICE XX-FW81066F1.2 RP11-231C14.6 INHCAP FRG2KP RP11-844P9.2 AC008694.3 RP13-512J5.1 RPS21P4 OR2C3 PTCHD3P1 SUGT1 CCDC192
RP11-474N8.9 ABHD16A REP15 GPR79P RP11-108M9.5 ULK4P1 LRRC37BP1 C16orf82 TAOK1 STRIP1 BP-2189O9.2 SIGLEC22P ANKRD20A17P DIRC3 CSPG4P5 RP3-461F17.3 ALX3 SMIM10L2B CTC-312O10.2 GCSHP3 PDZK1P1 GLUD1P2 RP13-210D15.4 AC010547.9 RP11-848G14.2
NPPA RP11-262H14.11 RP11-1223D19.1 RNASE2 ANKRD20A2P RP11-368M16.7 RNY4P13 PRM2 TRIOBP SLC68A1 RP13-228J13.10 RP11-403P17.5 RPL23AP1 RP11-407P15.1 CST13P MRPL35P3 AF011889.5 MISFA PSPC1P1 BTNL10P RP11-506K19.1 AC093642.5 RP11-112J1.3 RP11-382B18.5 SNX18P3
TUBA3C CTD-2666L21.1 RP11-453E17.3 KCNJ13 RP11-505K9.4 ANKRD20A5P ZNF883 AC073464.7 CXorf51B LBX2 ROCK1 C6orf47 GXYLT1P4 AC073135.8 CICP6 RP13-33H18.1 RP11-1280N14.3 CH17-270A2.2 RP11-402G3.3 PAIP2 SDHAP1 PDE4DIPP4 RP11-84A14.6 RP11-145E5.5 AP005242.1
CCDC180 RPSAP65 ERVMER34-1 ESRRAP2 RP11-295P9.13 TAS2R12P TAS2R1 RP11-294C11.11 BMS1P4 RP11-586K12.13 EFR3B VMA12 SERGEF AC023908.1 DAQB-331I12.15 TPTE2P2 TMC3 RP11-96L14.7 AGAP12P RP11-1036E20.7 RP11-504P24.3 C3orf80 HCG27 NUPR2 PDPR
CENPBD1P PGA4 RP11-690I21.3 LRRC7 MATN1 SMURF2P1 ADAM7 FAM231D DDN ZNF267 BEND3P3 ALDH3B1 CATSPERZ CC2D2B AC092651.1 ANKRD20A1 PPP1R2 ZFP90 GPN1 EAF1 FAM74A3 SMPDL3B RP11-894J14.5 GLUD1P3 RP11-495P10.10
PRR34 ATXN3L OOSP1 RP11-697N18.3 RP11-249L12.1 RNASE3 CH17-472G23.2 E2F4 DEFB109D CCDC150P1 AL365273.1 CT83 GS1-114I9.3 RP11-574E24.3 TMEM191A AC010980.2 PPP1R2P2 RP11-481L19.3 CCDC200 AC096579.13 RP5-937E21.8 RP5-1173I20.1 TRGV1 RP11-605P22.1 RP11-369J21.13
IGLL3P PPP1R2B OVCA2 AC108938.5 ZBTB45P2 RAB28P5 OR2A20P HCAR2 RP11-408E5.4 ZNF761 TPTE LAP3 MTRF1L RP3-369A17.2 SRP54-AS1 SUGT1P3 AC009120.3 CCDC197 ZDHHC4 RP11-177B4.1 RP11-27I1.4 HEXA IQCF5 ANKRD18CP RP11-343C2.7
H2BC1 RP11-111F5.5 PGA5 DCP1A MLEC C10orf143 RP11-763B22.3 PDXDC1 POLR1HASP HMGN2P27 CSAG3 TBC1D14 TZMP1 AC098826.5 TMEM202 CDRT15 RP11-113D6.10 ZBTB45P1 RP1-37E16.12 GNRHR FAM91A3P HSFY2 CADM3 C1QTNF9B RRN3P2

Transcription factor: ZFP92 (ZFP92 zinc finger protein)
